# RP11-1055B8.7

Organism: Homo sapiens
Source: miEAA, NPInter mature

microRNAs (1):
hsa-miR-149-3p
